Organism: Homo sapiens
Source: Enrichr library ARCHS4 TFs Coexp
Set type: genes whose expression correlates most with the named gene across public RNA-seq samples
Resource: http://amp.pharm.mssm.edu/archs4

Genes (299):
ABCC1, ABL1, AC090094.1, ACTN1, ACTN4, ADAM9, ADGRA2, AFAP1, AHNAK, AJUBA, AKT1, AKT1S1, AKT2, AMOTL2, ANKRD52, ANO6, ANXA11, AP2B1, APLP2, ARFGAP1, ARHGAP23, ARHGAP29, ARHGDIA, ARHGEF17, ARHGEF28,
ARSJ, ASPH, ASXL1, ATP2A2, ATP2B4, ATXN2L, BAIAP2L1, BCAR1, BCL9L, BHLHE40, BLTP2, CAPN2, CAPNS1, CAST, CAV1, CAV2, CAVIN1, CCN1, CCND1, CD151, CD44, CDC42BPB, CDC42EP1, CENPB, CERS2,
CHD3, CKAP4, CLIC4, CNOT12, COL6A1, CREB3L1, CRIM1, CRTAP, CTDNEP1, CTDSP2, CTNNA1, CTNND1, CUEDC1, CYTH3, DAP, DDR2, DLST, DNMBP, DPY19L1, DVL1, ECE1, EHBP1L1, EHD2, EIF4G1, EPHA2,
ERF, ERGIC1, ERRFI1, ESYT2, EVC, EXT1, FAM120A, FAM168B, FAT1, FGFRL1, FKBP10, FLII, FLNA, FLNB, FLNC, FN1, FNDC3B, FOSL1, FOSL2, FOXF1, FRMD6, FYCO1, G6PD, GALNT10, GALNT2,
GALNT5, GANAB, GAS6, GBF1, GCN1, GNG12, GPC1, HDAC7, HDLBP, HEG1, HNRNPUL1, HUWE1, IGFBP4, IL13RA1, IL6ST, INF2, INPPL1, IPO7, IRAK1, IRS1, ISY1-RAB43, ITGA2, ITGA3, ITGB1, ITGB5,
ITPR3, JCAD, KANK2, KDELR2, KDM2A, KDM5C, KHNYN, KIF1C, KIF5B, KIRREL1, LAMB1, LAMB2, LAMC1, LASP1, LMNA, LMO7, LOXL1, LOXL2, LRP10, LRP5, LTBP2, LTBP3, MAFK, MAP4, MAPKAPK2,
MARVELD1, MBTPS1, MCFD2, MEF2D, MET, MGAT4B, MICAL2, MINK1, MOGS, MPRIP, MRC2, MSN, MXRA8, MYH9, MYO1C, NACC1, NCOR2, NDST1, NFE2L1, NFIC, NIBAN2, NID2, NOMO1, NOMO2, NOP9,
NOTCH2, NPLOC4, NT5E, NTN4, OSBPL3, OSMR, P4HB, PACS1, PAF1, PALM2AKAP2, PARVA, PATL1, PCDHGB5, PCNX3, PCYT1A, PFKP, PIEZO1, PIP5K1A, PKM, PLCD3, PLEC, PLOD1, PLXNA1, PLXNB2, POFUT1,
POFUT2, PPP6R1, PRKACA, PRRC2A, PRSS23, PTPN14, PTPN23, PVR, PXDN, PXN, QSOX1, RAD23B, RAI1, RAI14, RARG, RHBDF1, RHOC, RPS6KA4, RRAS, RRBP1, SAMD4B, SCAF1, SCARF2, SCRIB, SDC4,
SDF4, SEC16A, SEC61A1, SELENON, SEMA4B, SEPTIN9, SERPINH1, SETD7, SH3BP4, SHC1, SLC2A4RG, SLC39A7, SLC41A1, SLC4A2, SMTN, SMURF1, SNX33, SPTBN1, SRRM2, STK24, SUPT5H, SUPT6H, SYDE1, SYNJ2, SZRD1,
TAOK2, TBC1D2B, TBC1D9B, TEAD1, TEX261, TFE3, TGFBR2, TGOLN2, THSD4, TIMP2, TLN1, TM9SF4, TMEM214, TNFRSF10B, TNFRSF12A, TNS3, TPCN1, TPD52L2, TPM2, TPM4, TRAF7, TRAM2, TRAPPC10, TRIM8, TRIO,
TRIP12, TRRAP, TUBB6, TXNRD1, U2AF2, UBE2Z, UBE3C, UBR4, UPF1, VASN, VCL, VEGFC, WDR1, WDR26, WWTR1, YAP1, YKT6, ZBTB4, ZC3H7B, ZDHHC5, ZDHHC7, ZFAND3, ZFP91, ZNF469

Set: SMAD3 human tf ARCHS4 coexpression
